Disease: congenital nonspherocytic hemolytic anemia
Species: Homo sapiens
Database: Rat Genome Database disease ontology annotations
Description: Any one of a group of congenital hemolytic anemias in which there is no abnormal hemoglobin or spherocytosis and in which there is a defect of glycolysis in the erythrocyte. Common causes include deficiencies in GLUCOSE-6-PHOSPHATE ISOMERASE; PYRUVATE KINASE; and GLUCOSE-6-PHOSPHATE DEHYDROGENASE.
Identifier: DOID:2861
Synonyms: chronic nonspherocytic hemolytic anemia; CNSHA; congenital nonspherocytic hemolytic anaemia; hereditary nonspherocytic hemolytic anaemia; hereditary nonspherocytic hemolytic anemia; HNSHA
Parent terms: is a congenital hemolytic anemia
Child terms with annotated genes: triosephosphate isomerase deficiency (1); congenital nonspherocytic hemolytic anemia 1 (2); congenital nonspherocytic hemolytic anemia 3 (1); congenital nonspherocytic hemolytic anemia 4 (1); congenital nonspherocytic hemolytic anemia 5 (1); congenital nonspherocytic hemolytic anemia 8 (1); congenital nonspherocytic hemolytic anemia 9 (1); congenital nonspherocytic hemolytic anemia 10 (2); congenital nonspherocytic hemolytic anemia 2 (2); Heinz body anemia (6); congenital nonspherocytic hemolytic anemia 7 (1); congenital nonspherocytic hemolytic anemia 6 (1); favism (2)
Evidence codes: EXP inferred from experiment; IAGP association of genotype and phenotype; ISO sequence orthology; ISS sequence or structural similarity

Genes annotated directly (8):
- AK1 (adenylate kinase 1): IAGP PMID:17662886
- G6PD (glucose-6-phosphate dehydrogenase): EXP from CTD PMID:10666231; IAGP from ClinVar PMID:1303182; IAGP PMID:1999409; 1 more
- GPI (glucose-6-phosphate isomerase): IAGP PMID:17041899; IAGP PMID:9446754; ISO PMID:8417789; 1 more
- HBB (hemoglobin subunit beta): IAGP from ClinVar
- HK1 (hexokinase 1): IAGP PMID:7655856; ISO PMID:11783948
- NT5C3A (5'-nucleotidase, cytosolic IIIA): EXP from CTD PMID:16672222
- PKLR (pyruvate kinase L/R): IAGP PMID:11054094; IAGP PMID:1536957; IAGP PMID:7949104; 1 more
- TPI1 (triosephosphate isomerase 1): EXP from CTD PMID:8503454

Further genes annotated to more specific terms (11):
CASK GATA1 GCLC GSR GSS HBA1 HBA2 LOC106099062 LOC107133510 NTRK1 ZMIZ1
